7-dehydrocholesterol reductase activity (GO:0047598)
Homo sapiens, miEAA, GO Annotations indirect mature

microRNAs (15):
- hsa-miR-1260b
- hsa-miR-1268a
- hsa-miR-1268b
- hsa-miR-218-5p
- hsa-miR-335-5p
- hsa-miR-34a-5p
- hsa-miR-374b-3p
- hsa-miR-425-5p
- hsa-miR-451b
- hsa-miR-4747-5p
- hsa-miR-4766-3p
- hsa-miR-5196-5p
- hsa-miR-6853-5p
- hsa-miR-7-5p
- hsa-miR-7156-3p
